Relations of Homo sapiens TMEM216 in curated interaction databases, through Pathway Commons

TMEM216 interacts with ABCE1 (IntAct/BioGRID) [PMID 26638075]; ACBD3 (IntAct/BioGRID) [PMID 26638075]; ACSL3 (IntAct/BioGRID) [PMID 26638075]; ADGRL2 (IntAct/BioGRID) [PMID 26638075]; AGPAT1 (IntAct/BioGRID) [PMID 26638075]; ALDH3A2 (IntAct/BioGRID) [PMID 26638075]; ALG9 (IntAct/BioGRID) [PMID 26638075]; ANKLE2 (IntAct/BioGRID) [PMID 26638075]; ANO10 (IntAct/BioGRID) [PMID 26638075]; ANO6 (IntAct/BioGRID) [PMID 26638075]; APBB1 (IntAct/BioGRID) [PMID 26638075]; APP (IntAct/BioGRID) [PMID 26638075]; ARCN1 (IntAct/BioGRID) [PMID 26638075]; ARFGAP2 (IntAct/BioGRID) [PMID 26638075]; ARFGAP3 (IntAct/BioGRID) [PMID 26638075]; ARFIP1 (IntAct/BioGRID) [PMID 26638075]; ARHGAP1 (IntAct/BioGRID) [PMID 26638075]; ARL6IP5 (IntAct/BioGRID) [PMID 26638075]; ATP6AP1 (IntAct/BioGRID) [PMID 26638075]; ATP6AP2 (IntAct/BioGRID) [PMID 26638075]; ATP6V0A1 (IntAct/BioGRID) [PMID 26638075]; ATP6V1F (IntAct/BioGRID) [PMID 26638075]; AUP1 (IntAct/BioGRID) [PMID 26638075]; BCAP31 (IntAct/BioGRID) [PMID 26638075]; BET1 (IntAct/BioGRID) [PMID 26638075].
TMEM216 interacts with BET1L (IntAct/BioGRID) [PMID 26638075]; BSDC1 (IntAct/BioGRID) [PMID 26638075]; CAMLG (IntAct/BioGRID) [PMID 26638075]; CAV1 (IntAct/BioGRID) [PMID 26638075]; CCDC115 (IntAct/BioGRID) [PMID 26638075]; CCDC47 (IntAct/BioGRID) [PMID 26638075]; CD99 (IntAct/BioGRID) [PMID 26638075]; CD99L2 (IntAct/BioGRID) [PMID 26638075]; CDCA3 (IntAct/BioGRID) [PMID 26638075]; CDKAL1 (IntAct/BioGRID) [PMID 26638075]; CERS2 (IntAct/BioGRID) [PMID 26638075]; CHP1 (IntAct/BioGRID) [PMID 26638075]; CISD2 (IntAct/BioGRID) [PMID 26638075]; CKAP4 (IntAct/BioGRID) [PMID 26638075]; CLCC1 (IntAct/BioGRID) [PMID 26638075]; CLCN7 (IntAct/BioGRID) [PMID 26638075]; CLINT1 (IntAct/BioGRID) [PMID 26638075]; COPB1 (IntAct/BioGRID) [PMID 26638075]; COPG1 (IntAct/BioGRID) [PMID 26638075]; CPD (IntAct/BioGRID) [PMID 26638075]; CTNND1 (IntAct/BioGRID) [PMID 26638075]; CXADR (IntAct/BioGRID) [PMID 26638075]; CYB5B (IntAct/BioGRID) [PMID 26638075]; DDRGK1 (IntAct/BioGRID) [PMID 26638075]; DHRS7 (IntAct/BioGRID) [PMID 26638075].
TMEM216 interacts with DNAJC1 (IntAct/BioGRID) [PMID 26638075]; DSC2 (IntAct/BioGRID) [PMID 26638075]; DSG2 (IntAct/BioGRID) [PMID 26638075]; EBAG9 (IntAct/BioGRID) [PMID 26638075]; EFNB1 (IntAct/BioGRID) [PMID 26638075]; EFNB2 (IntAct/BioGRID) [PMID 26638075]; EIF2AK3 (IntAct/BioGRID) [PMID 26638075]; ELAVL1 (BioGRID) [PMID 19322201]; EMC1 (IntAct/BioGRID) [PMID 26638075]; EMC2 (IntAct/BioGRID) [PMID 26638075]; EMC3 (IntAct/BioGRID) [PMID 26638075]; EMC7 (IntAct/BioGRID) [PMID 26638075]; EMC8 (IntAct/BioGRID) [PMID 26638075]; EMD (IntAct/BioGRID) [PMID 26638075]; EPHA2 (IntAct/BioGRID) [PMID 26638075]; EPHA7 (IntAct/BioGRID) [PMID 26638075]; ESYT1 (IntAct/BioGRID) [PMID 26638075]; F11R (IntAct/BioGRID) [PMID 26638075]; FAM131B (BioGRID) [PMID 26638075]; FAM91A1 (IntAct/BioGRID) [PMID 26638075]; FKBP8 (IntAct/BioGRID) [PMID 26638075]; FZD6 (IntAct/BioGRID) [PMID 26638075]; GBA2 (IntAct/BioGRID) [PMID 26638075]; GOLGA3 (IntAct/BioGRID) [PMID 26638075]; GOLGA5 (IntAct/BioGRID) [PMID 26638075].
TMEM216 interacts with GOLT1B (IntAct/BioGRID) [PMID 26638075]; GOPC (IntAct/BioGRID) [PMID 26638075]; GORAB (IntAct/BioGRID) [PMID 26638075]; GORASP2 (IntAct/BioGRID) [PMID 26638075]; GOSR1 (IntAct/BioGRID) [PMID 26638075]; GPAT3 (IntAct/BioGRID) [PMID 26638075]; GPAT4 (IntAct/BioGRID) [PMID 26638075]; GPR107 (IntAct/BioGRID) [PMID 26638075]; GPR108 (IntAct/BioGRID) [PMID 26638075]; GPR89A (IntAct/BioGRID) [PMID 26638075]; GPR89B (BioGRID) [PMID 26638075]; HMOX2 (IntAct/BioGRID) [PMID 26638075]; HNF4A (BIND) [PMID 14988562]; IGF2R (IntAct/BioGRID) [PMID 26638075]; IRS4 (IntAct/BioGRID) [PMID 26638075]; ITGB1 (IntAct/BioGRID) [PMID 26638075]; ITM2C (IntAct/BioGRID) [PMID 26638075]; JAG2 (IntAct/BioGRID) [PMID 26638075]; JAGN1 (IntAct/BioGRID) [PMID 26638075]; JPH1 (IntAct/BioGRID) [PMID 26638075]; KIAA0319L (IntAct/BioGRID) [PMID 26638075]; KTN1 (IntAct/BioGRID) [PMID 26638075]; LBR (IntAct/BioGRID) [PMID 26638075]; LEMD3 (IntAct/BioGRID) [PMID 26638075]; LMAN1 (IntAct/BioGRID) [PMID 26638075].
TMEM216 interacts with LNPEP (IntAct/BioGRID) [PMID 26638075]; LNPK (IntAct/BioGRID) [PMID 26638075]; LPCAT1 (IntAct/BioGRID) [PMID 26638075]; LRBA (IntAct/BioGRID) [PMID 26638075]; LRRC59 (IntAct/BioGRID) [PMID 26638075]; LSG1 (IntAct/BioGRID) [PMID 26638075]; LSR (IntAct/BioGRID) [PMID 26638075]; LYSMD3 (IntAct/BioGRID) [PMID 26638075]; MACO1 (IntAct/BioGRID) [PMID 26638075]; MARCKSL1 (IntAct/BioGRID) [PMID 26638075]; MARVELD2 (IntAct/BioGRID) [PMID 26638075]; MB21D2 (IntAct/BioGRID) [PMID 26638075]; MCAM (IntAct/BioGRID) [PMID 26638075]; MCM3AP (IntAct/BioGRID/HPRD) [PMID 16169070]; MMGT1 (IntAct/BioGRID) [PMID 26638075]; MOSPD2 (IntAct/BioGRID) [PMID 26638075]; MTDH (IntAct/BioGRID) [PMID 26638075]; NCOA2 (IntAct/BioGRID) [PMID 26638075]; NDC1 (IntAct/BioGRID) [PMID 26638075]; NECTIN2 (IntAct/BioGRID) [PMID 26638075]; NSDHL (IntAct/BioGRID) [PMID 26638075]; NUP155 (IntAct/BioGRID) [PMID 26638075]; NUP35 (IntAct/BioGRID) [PMID 26638075]; OCLN (IntAct/BioGRID) [PMID 26638075]; OSBP (IntAct/BioGRID) [PMID 26638075].
TMEM216 interacts with OSBPL11 (IntAct/BioGRID) [PMID 26638075]; OSBPL8 (IntAct/BioGRID) [PMID 26638075]; PALD1 (IntAct/BioGRID) [PMID 26638075]; PDCL (IntAct/BioGRID) [PMID 26638075]; PDXDC1 (IntAct/BioGRID) [PMID 26638075]; PDZD8 (IntAct/BioGRID) [PMID 26638075]; PGRMC2 (IntAct/BioGRID) [PMID 26638075]; PKMYT1 (IntAct/BioGRID) [PMID 26638075]; PLD3 (IntAct/BioGRID) [PMID 26638075]; POR (IntAct/BioGRID) [PMID 26638075]; PREB (IntAct/BioGRID) [PMID 26638075]; PTPN1 (IntAct/BioGRID) [PMID 26638075]; PTPN2 (IntAct/BioGRID) [PMID 26638075]; RAB7A (IntAct/BioGRID) [PMID 26638075]; RABL3 (IntAct/BioGRID) [PMID 26638075]; RELL1 (IntAct/BioGRID) [PMID 26638075]; RER1 (IntAct/BioGRID) [PMID 26638075]; RETREG1 (IntAct/BioGRID) [PMID 26638075]; RHBDD2 (IntAct/BioGRID) [PMID 26638075]; ROR2 (IntAct/BioGRID) [PMID 26638075]; RTN4 (IntAct/BioGRID) [PMID 26638075]; SCAMP1 (IntAct/BioGRID) [PMID 26638075]; SCARB1 (IntAct/BioGRID) [PMID 26638075]; SCFD1 (IntAct/BioGRID) [PMID 26638075]; SCYL3 (IntAct/BioGRID) [PMID 26638075].
TMEM216 interacts with SEC11A (IntAct/BioGRID) [PMID 26638075]; SEC22B (IntAct/BioGRID) [PMID 26638075]; SEC23B (IntAct/BioGRID) [PMID 26638075]; SEC23IP (IntAct/BioGRID) [PMID 26638075]; SEC24B (IntAct/BioGRID) [PMID 26638075]; SEC63 (IntAct/BioGRID) [PMID 26638075]; SEMA6A (IntAct/BioGRID) [PMID 26638075]; SENP2 (IntAct/BioGRID) [PMID 26638075]; SFT2D3 (IntAct/BioGRID) [PMID 26638075]; SGPL1 (IntAct/BioGRID) [PMID 26638075]; SLC12A2 (IntAct/BioGRID) [PMID 26638075]; SLC12A4 (IntAct/BioGRID) [PMID 26638075]; SLC19A1 (IntAct/BioGRID) [PMID 26638075]; SLC1A5 (IntAct/BioGRID) [PMID 26638075]; SLC20A2 (IntAct/BioGRID) [PMID 26638075]; SLC30A5 (IntAct/BioGRID) [PMID 26638075]; SLC30A6 (IntAct/BioGRID) [PMID 26638075]; SLC33A1 (IntAct/BioGRID) [PMID 26638075]; SLC38A1 (IntAct/BioGRID) [PMID 26638075]; SLC38A2 (IntAct/BioGRID) [PMID 26638075]; SLC39A10 (IntAct/BioGRID) [PMID 26638075]; SLC39A14 (IntAct/BioGRID) [PMID 26638075]; SLC39A6 (IntAct/BioGRID) [PMID 26638075]; SLC39A7 (IntAct/BioGRID) [PMID 26638075]; SLC3A2 (IntAct/BioGRID) [PMID 26638075].
TMEM216 interacts with SLC4A7 (IntAct/BioGRID) [PMID 26638075]; SLC6A15 (IntAct/BioGRID) [PMID 26638075]; SLC6A6 (IntAct/BioGRID) [PMID 26638075]; SLC6A8 (IntAct/BioGRID) [PMID 26638075]; SLC6A9 (IntAct/BioGRID) [PMID 26638075]; SLC7A5 (IntAct/BioGRID) [PMID 26638075]; SMPD4 (IntAct/BioGRID) [PMID 26638075]; SNAP23 (IntAct/BioGRID) [PMID 26638075]; SOAT1 (IntAct/BioGRID) [PMID 26638075]; SPCS2 (IntAct/BioGRID) [PMID 26638075]; SPCS3 (IntAct/BioGRID) [PMID 26638075]; SRPRA (IntAct/BioGRID) [PMID 26638075]; SRPRB (IntAct/BioGRID) [PMID 26638075]; SSR1 (IntAct/BioGRID) [PMID 26638075]; STAM (IntAct/BioGRID) [PMID 26638075]; STAM2 (IntAct/BioGRID) [PMID 26638075]; STEAP3 (IntAct/BioGRID) [PMID 26638075]; STIM1 (IntAct/BioGRID) [PMID 26638075]; STT3B (IntAct/BioGRID) [PMID 26638075]; STX10 (IntAct/BioGRID) [PMID 26638075]; STX12 (IntAct/BioGRID) [PMID 26638075]; STX18 (IntAct/BioGRID) [PMID 26638075]; STX5 (IntAct/BioGRID) [PMID 26638075]; STX6 (IntAct/BioGRID) [PMID 26638075]; STX7 (IntAct/BioGRID) [PMID 26638075].
TMEM216 interacts with STX8 (IntAct/BioGRID) [PMID 26638075]; SUN1 (IntAct/BioGRID) [PMID 26638075]; SYAP1 (IntAct/BioGRID) [PMID 26638075]; TBC1D22B (IntAct/BioGRID) [PMID 26638075]; TEX2 (IntAct/BioGRID) [PMID 26638075]; TEX264 (IntAct/BioGRID) [PMID 26638075]; TFRC (IntAct/BioGRID) [PMID 26638075]; THEM6 (IntAct/BioGRID) [PMID 26638075]; TMEM107 (IntAct/DIP) [PMID 26595381]; TMEM109 (IntAct/BioGRID) [PMID 26638075]; TMEM115 (IntAct/BioGRID) [PMID 26638075]; TMEM199 (IntAct/BioGRID) [PMID 26638075]; TMEM209 (IntAct/BioGRID) [PMID 26638075]; TMEM214 (IntAct/BioGRID) [PMID 26638075]; TMEM51 (IntAct/BioGRID) [PMID 26638075]; TMEM87A (IntAct/BioGRID) [PMID 26638075]; TMEM9 (IntAct/BioGRID) [PMID 26638075]; TMF1 (IntAct/BioGRID) [PMID 26638075]; TMPO (IntAct/BioGRID) [PMID 26638075]; TMX1 (IntAct/BioGRID) [PMID 26638075]; TMX4 (IntAct/BioGRID) [PMID 26638075]; TOP3B (BioGRID) [PMID 35748872]; TOR1AIP1 (IntAct/BioGRID) [PMID 26638075]; TOR1AIP2 (IntAct/BioGRID) [PMID 26638075]; TRIM13 (IntAct/BioGRID) [PMID 26638075].
TMEM216 interacts with UBE2G2 (IntAct/BioGRID) [PMID 26638075]; UBE2J1 (IntAct/BioGRID) [PMID 26638075]; UBIAD1 (IntAct/BioGRID) [PMID 26638075]; UBXN4 (IntAct/BioGRID) [PMID 26638075]; UGT8 (IntAct/BioGRID) [PMID 26638075]; UNC5B (IntAct/BioGRID) [PMID 26638075]; USE1 (IntAct/BioGRID) [PMID 26638075]; VAMP2 (IntAct/BioGRID) [PMID 26638075]; VAMP3 (IntAct/BioGRID) [PMID 26638075]; VANGL1 (IntAct/BioGRID) [PMID 26638075]; VANGL2 (IntAct/BioGRID) [PMID 26638075]; VAPA (IntAct/BioGRID) [PMID 26638075]; VAPB (IntAct/BioGRID) [PMID 26638075]; VAT1 (IntAct/BioGRID) [PMID 26638075]; VEZT (IntAct/BioGRID) [PMID 26638075]; VKORC1L1 (IntAct/BioGRID) [PMID 26638075]; VMA21 (IntAct/BioGRID) [PMID 26638075]; VMP1 (IntAct/BioGRID) [PMID 26638075]; VRK2 (IntAct/BioGRID) [PMID 26638075]; WDR11 (IntAct/BioGRID) [PMID 26638075]; WDR41 (IntAct/BioGRID) [PMID 26638075]; WDR6 (IntAct/BioGRID) [PMID 26638075]; YKT6 (IntAct/BioGRID) [PMID 26638075].
TMEM216 is in a complex with AHI1 (IntAct) [PMID 14681455, 22179047, 28401750, 32726168]; B9D1 (IntAct) [PMID 14681455, 22179047, 28401750, 32726168]; B9D2 (IntAct) [PMID 14681455, 22179047, 28401750, 32726168]; CC2D2A (IntAct) [PMID 14681455, 22179047, 28401750, 32726168]; MKS1 (IntAct) [PMID 14681455, 22179047, 28401750, 32726168]; TCTN1 (IntAct) [PMID 14681455, 22179047, 28401750, 32726168]; TCTN2 (IntAct) [PMID 14681455, 22179047, 28401750, 32726168]; TCTN3 (IntAct) [PMID 14681455, 22179047, 28401750, 32726168]; TMEM107 (IntAct) [PMID 14681455, 22179047, 28401750, 32726168]; TMEM17 (IntAct) [PMID 14681455, 22179047, 28401750, 32726168]; TMEM231 (IntAct) [PMID 14681455, 22179047, 28401750, 32726168]; TMEM237 (IntAct) [PMID 14681455, 22179047, 28401750, 32726168]; TMEM67 (IntAct) [PMID 14681455, 22179047, 28401750, 32726168].